Cx3cl1
Mus musculus, miEAA, miRTarBase mature

microRNAs (3):
mmu-miR-15a-5p, mmu-miR-29a-3p, mmu-miR-758-3p
